Gene list: MP_PSORIASIS
Species: Mus musculus
Database: MSigDB 2026.2.Mm, Mammalian Phenotype Ontology
Description: chronic skin lesions characterized by inflammation and silvery-scaly patches
Exact source: MP:0001193

Members (11):
- Il17c (interleukin 17C)
- Card14 (caspase recruitment domain family, member 14)
- Il17ra (interleukin 17 receptor A)
- Cdsn (corneodesmosin)
- Il36rn (interleukin 36 receptor antagonist)
- Lrig1 (leucine-rich repeats and immunoglobulin-like domains 1)
- Il1rn (interleukin 1 receptor antagonist)
- Ptpn6 (protein tyrosine phosphatase, non-receptor type 6)
- Itgb2 (integrin beta 2)
- Il17re (interleukin 17 receptor E)
- N4bp1 (NEDD4 binding protein 1)
